Organism: Dictyostelium discoideum
Source: Gene Ontology annotations
Aspect: molecular function
Evidence codes: IBA biological aspect of ancestor; IEA electronic annotation

Genes annotated directly (2):
- DDB_G0274871 (hypothetical protein): enables, IEA; IBA
- hgsA: enables, IEA; IBA

GO term: hydroxymethylglutaryl-CoA synthase activity
Catalysis of the reaction: acetoacetyl-CoA + acetyl-CoA + H2O = (S)-3-hydroxy-3-methylglutaryl-CoA + CoA + H+.
Identifier: GO:0004421
Parent terms: is a acyltransferase activity, acyl groups converted into alkyl on transfer
